Organism: Bos taurus
Source: Gene Ontology annotations
Aspect: molecular function
Evidence codes: IDA direct assay; IEA electronic annotation; ISS sequence or structural similarity

Genes annotated directly (2):
- WBP2NL (WBP2 N-terminal like): enables, IDA PMID:17289678
- RAPGEF2 (Rap guanine nucleotide exchange factor 2): enables, ISS

Genes annotated directly: enables, IEA (13):
DAZAP2 LITAF WBP1 SCNN1G TREX1 PRRG4 SCNN1A SCNN1B ENAH TP63 KIF20B ENTREP3 NDFIP2

GO term: WW domain binding
Binding to a WW domain of a protein, a small module composed of 40 amino acids and plays a role in mediating protein-protein interactions via proline-rich regions.
Identifier: GO:0050699
Parent terms: is a protein domain specific binding
